Gene list: GOBP_CELLULAR_RESPONSE_TO_PURINE_CONTAINING_COMPOUND
Species: Homo sapiens
Database: MSigDB 2026.2.Hs, GO biological process
Description: cellular response to purine-containing compound
Exact source: GO:0071415

Members (10):
- CACNA1S (calcium voltage-gated channel subunit alpha1 S)
- CASQ2 (calsequestrin 2)
- GSTM2 (glutathione S-transferase mu 2)
- P2RY1 (purinergic receptor P2Y1)
- P2RY6 (pyrimidinergic receptor P2Y6)
- RYR1 (ryanodine receptor 1)
- RYR2 (ryanodine receptor 2)
- RYR3 (ryanodine receptor 3)
- SLC8A1 (solute carrier family 8 member A1)
- TRPA1 (transient receptor potential cation channel subfamily A member 1)
